Organism: Canis lupus familiaris
Source: Gene Ontology annotations
Aspect: cellular component
Further genes annotated only to more specific terms: 351
Evidence codes: IBA biological aspect of ancestor; IDA direct assay; IEA electronic annotation; ISS sequence or structural similarity; TAS traceable author statement

Genes annotated directly (13):
- ALDH3A1 (aldehyde dehydrogenase 3 family member A1): is active in, ISS
- CLNS1A (chloride nucleotide-sensitive channel 1A): is active in, IBA | located in, IDA PMID:15905169; IEA; ISS
- CYCS (cytochrome c, somatic): located in, ISS; IEA
- GAPDH (glyceraldehyde-3-phosphate dehydrogenase): is active in, IBA | located in, ISS; IEA
- HPRT1 (hypoxanthine phosphoribosyltransferase 1): located in, IEA | is active in, IBA
- HSPA4 (heat shock protein family A (Hsp70) member 4): located in, IEA | is active in, IBA
- NR4A1 (nuclear receptor subfamily 4 group A member 1): located in, ISS; IEA
- PDE3A (phosphodiesterase 3A): is active in, IBA | located in, IEA | part of, IEA
- PDE6D (phosphodiesterase 6D): located in, ISS; IEA
- PRKACA (protein kinase cAMP-activated catalytic subunit alpha): is active in, IEA; IBA | located in, IEA
- RHOA (ras homolog family member A): is active in, IBA | located in, ISS
- RHPN2 (rhophilin Rho GTPase binding protein 2): located in, TAS
- SRP54 (signal recognition particle 54): is active in, IBA | located in, TAS; IEA

Genes annotated directly: located in, IEA (1697):
SLC2A10, A0A8I3S291, RABEP1, KRTAP13-3, HARS2, AMPD1, NAA15, SLC34A2, PRKACB, PSMC4, RASA1, HGS, TTLL5, KRTAP27-1, DOCK3, LDLRAP1, SNCG, RELB, RNF25, DDX55, PAK5, EML4, ATG10, CCDC88A, FERMT2,
TXNDC11, RAP2C, RPN1, ARL6IP1, VTI1A, EIF2S3, NCCRP1, PIK3R5, UBE2Z, CCDC6, HSCB, WWTR1, VPS51, HSF4, GEMIN4, PIM3, ASL, LOC477539, HDAC1, AP5M1, APOB, STX16, GNAI1, STK26, LOC100686187,
RNF31, MAP4K5, SNRPD2, CBX7, GNAI2, ANXA9, LPIN3, KLHL14, HIVEP1, ABL1, ASPSCR1, RAB6A, YES1, RAB4B, PLEKHG1, FNIP1, A0A8I3PFC9, GSPT1, AGBL3, A0A8I3MFE6, USP16, RGP1, PLAA, RALGDS, SPAST,
A0A8I3MWM5, ARHGEF9, PSTPIP2, ZNF500, APEH, AIRIM, CNBD2, MALT1, A0A8I3S3W4, FHOD1, MAP3K8, INPP5K, DCPS, SH2D3C, PSMC5, SPIRE1, S100A16, BIRC3, SNAP29, ADRA1A, FGD1, CHD9, BCL2L14, TERT, ELP3,
NANS, KLHDC8B, GNAI3, PDCD11, A0A8I3PBF2, PRKDC, AKAP12, GLYCTK, RPAP3, EEF1E1, BBIP1, A0A8I3PNC6, TMEM50A, ERAL1, MTFR1, CCND3, A0A8I3NBV3, PSTPIP1, LOC100855552, BPTF, CAND1, MAP2K2, BAG3, A0A8I3PX29, CDC42BPG,
KIF15, TNPO3, DOP1A, LOC102153616, DDX52, ITPKB, GJA1, LOC119873184, METAP1, SHB, NBR1, ANKRA2, SNX6, DNAAF4, NAXE, PLEKHJ1, FAM120A, NF2, STAC2, XPO6, UPP1, ZC3H15, PHETA1, TIAL1, TIGD7,
LOC102151831, NISCH, CPNE3, SPACA9, EI24, ARMH1, CKAP2L, DAO, SH3BGRL, MYO5C, GEMIN5, EPHX2, CARD14, BDH2, ECT2, TDRP, SNX8, HOOK2, ILK, SRA1, MEAK7, OPN3, ARHGAP4, EIF3B, TPPP2,
CAPN2, MAP3K11, RERG, DYNLL1, APAF1, NANOS3, NPAS4, VPS41, LRRC25, A0A8I3NP28, UNC5CL, TOP2B, UPF1, TATDN1, ZSWIM8, PEF1, LIMD2, CLTC, TBC1D13, EGLN3, CNN3, UBR5, A0A8I3PEM5, CSRP3, SNRPG,
TBC1D2B, SULT1C4, RUVBL1, IMPDH2, RNASEL, UBE3D, RB1CC1, CTIF, MOCS2, BLOC1S1, DDX49, LOC119868754, SEC24B, GGCT, PLIN1, PER1, CSK, SNX17, SENP2, WDR73, RASSF10, HPS5, MAPKAPK5, PYCR3, ALOX12B,
CBR3, FARP2, TRIM16, TP53INP1, SLC12A3, COL21A1, IST1, NT5DC3, FER, AKAP10, ATXN1, CEP55, SPG11, PRKCI, RWDD1, MAP3K20, NCBP1, VPS29, RPS29, FTCD, CEP85, LOC119879604, CLN3, MTMR4, WASHC5,
AHR, PDC, PPFIBP2, TIPE3, PPP1R13L, DDX20, GCK, GSPT2, C12orf54, EXOC1, SEC24A, UROS, MOB1B, TIAM2, MIGA2, LECT2, STXBP5, UBL7, RFWD3, A0A8I3PSZ3, ISG15, CFAP418, SMURF1, WDR26, JMJD6,
MXD4, LOC119868749, WASHC2C, YTHDF2, PDZRN3, A0A8I3MN89, PDPK1, AHCYL1, CHADL, KRTAP3-1, DCTN1, CPLX2, EIF4G1, CIT, RAB9A, GOLGA3, LOC100686569, MYO7A, NEMF, HTATIP2, GARS1, HIF1AN, STAMBP, GGA1, SGSM3,
PAWR, PDE1B, PGM1, PLCG2, CRMP1, PSMD8, MCTP2, A0A8I3NXS2, CIPC, UROC1, NMRK1, HEATR5B, ACOT11, LOC485601, KIF18B, STX5, TIAM1, PSMF1, TNIK, GLI3, CITED1, OTOG, RGS7, FARSA, GUK1,
A0A8I3Q2R0, PACSIN2, LOC119868890, TNK2, SOX30, LOC102151268, SLC46A1, A0A8I3Q729, CALR, NWD1, EXOSC2, URM1, RPTOR, MYO6, ORAI2, RAD51, TLE1, GPI, FAF1, LIMK1, TBCB, POGZ, STX17, A0A8I3NUL9, A0A8I3NRL9,
CDK2AP1, STUB1, AKAP11, MICALL1, RPL14, RALBP1, CA13, CHMP2B, GIPC2, A0A8I3P4P9, VTA1, BCL2, VPS13C, IL27, PPIP5K2, HNF4G, GPSM1, ZFYVE28, NT5C2, NFATC4, A0A8I3PDH7, ARMCX6, MVB12B, PEX5L, PDCD5,
A0A8I3Q2D6, PPP2R5B, NXN, ARFGAP3, CNEP1R1, DMPK, A0A8I3P5Z6, KIF3A, PPP4C, PRKCE, NT5C3A, IBTK, UBE2D1, TEPSIN, TRIM65, RMI2, SELENBP1, NMBR, LIMA1, NR3C1, GBF1, PMVK, EIF2B5, MTMR9, ANKRD34A,
ZNF746, SPRED2, ANKRD28, MMAA, ARFIP1, STOML2, CDKN2B, TTC9, BCR, RDH14, AMPD3, TRIM27, TYK2, PCBP4, LSMEM1, MYH11, NFE2L2, ALS2, NUP85, DCAF8, CHMP7, NUDT12, RIN2, NAA35, USP42,
IL22RA2, IRF6, RUSC2, ARHGEF5, DYRK2, BLOC1S3, CNBP, MTO1, MAP2K1, NUDCD1, TLN2, DDN, ARMCX3, IDH2, QTRT1, TAB2, TRIM29, POLR2A, STARD7, LOC479600, IARS1, HECW1, PDE4A, ZNF322, PINK1,
SORL1, CFAP410, ECSIT, HNRNPD, CTNNAL1, NFATC3, SPRY4, GCC1, HUWE1, A0A8I3S008, THRA, PDCD6IP, PHKG2, YWHAG, DDO, BCL2L1, TMC3, RABEP2, CLIC4, A0A8I3MAN9, DOP1B, DAZAP1, SMURF2, NFKBIE, DZIP1,
ACBD6, PIK3C2A, IPO5, MOCS3, SEC24D, ARHGAP1, DNAJC5, A0A8I3PRV9, DNMBP, LOC119868814, CHM, BAD, TBC1D7, LOC100685403, TUT4, GDA, HRAS, KRT20, BLVRA, HMMR, DUSP15, TRIM56, PTPRR, PARP14, PANK3,
MTHFR, THADA, SGTA, SNX27, OPTN, VPS35, ZC3H4, CDAN1, YARS2, HEATR5A, EIF2B1, GIMAP8, CAPN10, RAB9B, PRKCZ, RPL18, STRADB, TRIP6, PFDN2, ARID3A, TLN1, GAD2, WASHC1, SPMIP6, CAPRIN1,
RPS12, DDX50, SPINT1, TNRC6C, PREP, PANK1, ADO, AXIN2, LAX1, HYCC1, ATXN7, USP46, USP24, RASSF2, ANKFY1, A0A8I3P779, MAPK1, RPL10A, CFAP298, PPM1A, LGALS3, TRAPPC2L, PLSCR3, ARL1, ACSBG2,
SMS, PSMB1, OSGEP, FOXO4, KANK2, FBP1, PALD1, TCIM, DGKE, OSBPL8, TRIM25, RPL36, SPRY2, CDK5RAP3, ANKS1B, ARMC5, STAT3, GBP1, TIA1, KLHL13, A0A8I3MRH1, CSNK1G2, FANK1, DUS2, LOC100683388,
TRIM8, LZIC, PIK3C2B, PXK, CPLX3, BTK, FKBP6, KIF14, CNOT9, AHCYL2, AKT3, SLC7A5, ALKBH8, CTSH, CNOT4, CUTC, PPM1F, RAC2, COPS5, NDRG2, DND1, FMN2, COG3, SEC23A, DDX21,
DENND4B, TNRC6A, USP21, PTPN23, FAHD1, TP53INP2, ABTB1, LHPP, LAMP1, COASY, NOCT, NCAM1, IL10RA, ATF5, HOMER3, DDX1, APPL1, ACOT13, STRAP, DENND1C, DTX3L, PSMA1, SEMA5B, A0A8I3P771, ERMAP,
PDE11A, TBC1D10A, GLO1, DDHD2, TM7SF3, KARS1, A0A8I3PB01, A0A8I3NLR5, KATNAL1, ABI2, OTUD4, DGUOK, RPS21, MAP2K4, PPFIA1, DOCK10, RIPOR1, TNKS, THOC7, PLEKHA7, IKBKE, METTL18, GLMP, TTBK2, LCK,
FUOM, ARFGEF2, ARHGEF18, MAGEL2, VTI1B, RASGRP1, PHLDB2, HABP4, CIDEA, WDR91, AGTPBP1, LRGUK, TMEM87A, ARMC1, EIF2B2, MTHFS, TNPO1, KAT7, PRMT1, NECAB1, KIF4A, GNA12, BRAP, PPIP5K1, GSDME,
GBA2, MYPN, SMOX, PWWP3A, RPS6KA3, UBAP1, A0A8I3MNU4, EIF4ENIF1, CABP4, AMBRA1, HDAC4, A0A8I3PJW0, EIF2S1, NFATC2, ANKRD9, RBM14, METTL13, TDO2, PRMT7, CYTH3, USO1, SDCBP2, STK36, PSMB11, EXOSC9,
CDKN1B, RNF34, SFRP1, GUCY1A2, SPTBN1, WIPI2, RGS2, SNCA, PPP1R13B, DNAJC7, ARHGEF7, SASH1, A0A8I3PG32, WIPF3, ZNF175, NCAPD2, LLGL2, ANKRD34B, SNRPD1, DDX47, PIP5K1A, FNIP2, VAV2, DUSP9, AMBP,
TRAPPC9, POLR3B, GPS2, PER3, DIABLO, PSRC1, FOXP3, HCK, RILPL2, EYA2, TFE3, EGLN1, DLC1, REPS2, LARP4, FOXP4, CEP57, CPSF7, KLHL20, USP4, RAPGEF4, TRMT2A, SPRN, PDCD2L, DPP8,
A0A8I3P8S6, CDK1, CREB3, RAB14, USP48, KRTAP11-1, SMC1A, LOC119866770, A0A8I3PJ22, DUSP22, FARP1, PAAF1, NDRG4, RAB5A, VPS52, RGS13, MEX3A, LOC102155595, ALDH1A3, MIOS, IL18, KRTAP25-1, ZC3HAV1L, JMJD7, UPF2,
RGS10, A0A8I3PX46, ASB10, CDK6, PSMA3, SPRED1, FOCAD, WT1, DYNC2I2, A0A8I3PTK5, ADK, SMAD5, REPIN1, ZAP70, RABGEF1, NEDD9, RNF14, EIF5, PPP2R1A, SERPINB10, CAMK2N2, FH, NACC1, PMAIP1, PGPEP1L,
KYAT1, A0A8I3P279, CALCOCO1, ALPK1, LOC474938, CASK, POLA1, NKTR, NINL, AGO1, CARHSP1, DTYMK, PFKM, TASOR2, SKIC3, NAA11, JPT2, ZCCHC7, SCNN1A, ATG16L2, PLCE1, RAP2B, PMM1, PDCD10, LGALS8,
GPX2, NME7, SRI, VPS54, ARHGAP17, GNMT, CTPS2, ANKRD11, HSPB6, NIBAN1, EPM2A, VPS25, TRMT10B, PIKFYVE, KATNB1, IKZF3, PRKAG2, LCP2, PA2G4, C19orf12, HARBI1, RPL19, PRICKLE1, HTT, ALDH7A1,
AGO2, ANKIB1, SNAI2, TTLL12, C17orf75, OGT, RNF114, ABCB4, SAPCD2, A0A8I3NMS6, KMT2E, LOC119877459, BLTP3B, CLIP1, WDTC1, MAF1, MAP4K4, PPIL4, GCKR, VWA3B, WDR24, VBP1, SEC16A, AXDND1, POLR1C,
STAC, LOC119877539, MAPK7, HLCS, VASH1, INTS9, MACIR, BLOC1S2, TMEM87B, CNOT10, PIP5KL1, AKAP17A, AMD1, CCDC124, SMAD7, JOSD1, SPC25, CUL7, SNRPD3, DNAJA3, ABCF2, AFMID, CEP89, WDR11, CASP3,
SH2B1, EXOSC4, TRMT10A, TMEM88, SLC9B1, AIMP2, XRCC4, PI4K2B, PRDM16, MAP1A, BLVRB, ARL8B, RIPOR2, UNC45A, METTL3, ATP6V1A, CARMIL1, MTMR3, A0A8I3MSE1, TGM2, IRF3, GSTO1, RIMOC1, TSC2, TBC1D23,
VARS2, A0A8I3N486, NCDN, CDKN3, CLN5, CHMP4B, CHMP1A, AHNAK, SNX32, RGS1, UNKL, CHMP2A, VPS50, FAM114A1, XPNPEP3, FERMT1, A0A8I3PES0, POU1F1, SEC23B, WWC1, KRTAP8-1, CBL, RBM38, FAM110B, EXO5,
ARRB2, A0A8I3PGS2, PSMC2, BIRC2, NADSYN1, SDE2, PDCD2, DYNC2LI1, MCM3AP, CIAO2B, TBC1D2, PSMA5, DNM1L, CPLX1, DHX30, SULT2B1, MAP3K5, WBP2, LACTB2, NARS1, HAUS1, LOC102156511, TANK, LOC100856299, IRAK1,
NTN1, UBAC1, CIDEC, FOXO3, RELA, EHD3, UBQLN1, EXOSC10, TRIM41, PTGES2, DFFA, ABRAXAS2, PRMT3, DNAJB2, DIS3L, ELAC1, GTF2E2, RPGRIP1L, RECQL5, CNDP1, RILPL1, LRP1, ASB16, TBCC, CHAC1,
ARAF, CUEDC2, EZR, DPYSL3, ARHGAP26, ECHDC1, PEX7, NIBAN2, STX10, LIF, PSAT1, VWCE, CYGB, GSDMA, TRUB1, KLHL41, YAP1, SNUPN, NEK6, CC2D1B, ACO2, KCTD5, RNF146, TAB1, A0A8I3RVG4,
MPG, PDGFC, ITK, VPS4A, IFIT5, PFKFB2, MAPT, TTI2, LANCL2, PLEKHA3, TPCN2, OLFM4, CSDE1, EPRS1, LOC102151404, XPO4, MTA1, GBE1, CHUK, SYS1, EEF1AKMT2, CHMP4C, DDX59, HDAC3, DCUN1D3,
TNRC18, LNX1, GCC2, TTC4, ABCF1, NFAT5, EIF2B3, ISCU, YKT6, DNAAF2, CYTH2, MAP3K7CL, CAND2, PDE5A, ASCC3, KLHL7, ANXA1, ZUP1, SERINC5, RAB1A, LOC111094819, C2CD5, TMF1, DRG1, EIF3K,
PRKRIP1, NT5C3B, PPP2R3C, S100A13, MINK1, RUVBL2, WDFY3, IP6K1, ATP6V1B2, STK11, RNH1, LATS2, SLC2A1, SRSF10, PSME4, PDE10A, PTPRH, AIF1, SNX5, SCOC, ATG13, PDZD2, BID, RIPK3, A0A8I3S365,
NSF, SHOC2, SMYD2, PLEKHG2, GNE, CCT2, ASMTL, BTBD3, HSPB8, C15orf39, AP1AR, MICAL3, ZNF263, HERC3, LOC610875, DENND5A, DISC1, TTC5, BAAT, WDR1, CALML6, PHACTR1, TOX3, IKBKB, ZNF106,
UAP1, AAMP, INTS11, TRAF4, CRY2, SORT1, ARRB1, MON2, DHX36, SPHK2, SPATA24, LZTFL1, DEPDC5, PSMA7, BSPRY, TP53BP2, DOK1, LOC610717, NEDD4, RUSC1, PLEKHG3, NHLRC2, DENND2D, IL1RN, BCDIN3D,
DNAJC9, INO80, PFKFB3, IL26, DVL3, NCK1, STXBP1, DMAP1, DNAJB8, ZNF184, ILF2, DOCK6, NFKB2, NGB, ERG, ZMIZ1, DGKQ, P4HB, EFR3B, SERGEF, TBC1D5, RXRB, AANAT, PFDN5, STEAP2,
SS18L1, PARD6A, RASGRP4, APLF, KPNA5, CRYAA, BPIFB4, RPL28, PPFIBP1, TXNDC17, TNIP2, MGLL, SRGAP2, FRMD8, WWP1, PEX19, MARCHF7, NABP1, STK40, DHX9, PRKCH, PSMB9, TIGAR, USH1C, OGA,
RARA, HSF2BP, NAA30, NLRP10, RPL13, FBXO7, A0A8I3MDY7, CDKN2D, GEMIN7, A0A8I3MZN5, GCHFR, SPATA18, CDK5, GPD1L, GCLC, GPBP1, LOC102151604, PIP5K1B, BNIPL, MYO9B, CLOCK, A0A8I3RUN5, SPAG5, CDA, STAT4,
MIF, MEN1, IL16, UBE2V1, PLIN4, RPS25, ANKRD2, PKHD1, RBM24, RRAGD, PREPL, SLBP, LOC100856611, SAMD4B, NUDT17, CCHCR1, CNOT3, LOC102157302, ATP23, DENND2A, SSTR2, FGFR1, LOC487020, PSMA8, FEM1B,
SAMSN1, TTC1, BET1L, ZFYVE16, RBKS, PLCD4, NCK2, CABP5, RAB24, PIK3CG, S100A14, SAR1B, CCNB1, RPL23, HERC6, CCDC91, BAG6, IFI35, AP4M1, CCNF, FOXO1, MAP7, ZNRF1, GPSM2, ARHGAP18,
A0A8I3PPJ5, NEU2, KCNS3, BAIAP2L2, LPP, CDO1, PRKAA1, EHBP1, BACH2, RNF7, RGS5, INPP5B, CIP2A, CALCOCO2, EXOSC7, DBNL, LRCH3, PSMB4, SMG6, NCF2, RPL9, COPS7A, TCAIM, MTAP, DENND4A,
ARFGEF1, PRKAG1, CTSG, DGKI, SUFU, XPO1, ANP32B, GEMIN2, COPB1, GPHN, NPEPPS, MYO1F, SKAP2, DOCK5, WDR45B, ZNF395, ATP6V1H, THAP4, PCK2, TCP1, TBC1D10B, SHFL, DUSP23, CIAPIN1, ID2,
TTC7B, LOC100686522, LOC102152879, TRAF2, CAPN1, CAVIN2, TMEM134, MMP3, SPRY3, NPLOC4, APC2, NEURL1B, GPER1, WRAP53, TSC1, ATG4B, SOCS6, AKAP7, SEC31B, AGBL1, A0A8I3PAQ7, OSBPL2, GLRX, CRYAB, ARHGAP29,
KEAP1, HOMER1, KLHL3, NIT2, A0A8I3RWS2, RANBP9, KIF5B, DIS3, ENGASE, FRMPD1, COMMD8, GLRX3, GPCPD1, PXDNL, HSPA5, TXK, CDC37, NCF4, RAD51C, IDE, ACACA, NMI, RUMY1, RPL24, HPCA,
MTMR2, WDR81, SNX1, RRAGC, VPS26B, HYCC2, BCL3, PLCG1, RAB29, USP15, CCT4, PSMD4, PARD6B, ANKRD1, ITGB1BP1, CRTC3, RC3H1, A0A8I3NQP5, PEX5, SYNGR1, TNS4, PEG10, GPX4, GPATCH3, CDC45,
AGBL5, TBCA, SNX9, A0A8I3MVX6, TRPC4AP, PAFAH1B2, MAPK8IP1, ELP6, UBASH3A, SERPINB13, STXBP3, FMR1, CDK5RAP2, LARP4B, OASL, ARHGAP45, GAK, MARK2, STX6, PREX1, HIF1A, AMFR, A0A8I3MY25, PHF23, HPS6,
SYNCRIP, HAP1, SLC66A2, RCSD1, PRKAR2B, CRTC1, IL1B, LOC100685322, SYNPO, GMIP, HCLS1, TRIM45, PADI1, NANOS1, AASDHPPT, MBLAC1, TRIP4, A0A8I3RQW3, PGM2L1, SYK, RAP2A, SNRNP48, MINDY2, LURAP1, USH1G,
MICAL1, DTX2, RABGAP1, PRKAG3, CHP2, INTS5, LZTS2, DNPH1, ARFRP1, TYMS, THUMPD3, DGKG, PPM1B, DCAF7, UROD, LOC119873296, SNX2, PPP2R5E, LOC102151683, NAA50, WHAMM, HUS1, RUNX2, SPMIP9, C9orf72,
WDR6, NRK, ODAM, GRAP2, TOM1L1, RNF32, PYROXD1, PCBD1, AK7, LTA4H, FAM110A, CTPS1, BAX, UBL4A, DCT, TFEB, WWC2, DOCK4, AK8, HERC4, BLK, SCLY, AAGAB, LOC100686265, PIK3CB,
GPS1, MINDY4, RPL27, AGBL2, TANGO2, CHPF, GLE1, SEC24C, DHX58, SMAP2, TAB3, ZFYVE9, KAZN, PYCARD, IDO1, TRAF5, CUL1, SERPINB8, LRRK2, PHETA2, SCEL, A0A8I3S6T2, CASP7, CDC37L1, HTRA1,
POLB, GRK2, DRG2, GEMIN6, PPM1D, DCP1B, OSBPL7, ZC3H7A, CIAO2A, PICK1, TREX1, NOP53, EML1, PTK2B, CCNA2, COPS3, DGKZ, PGK2, PSMD10, BANF1, PBXIP1, ZW10, STAB2, MYO10, PACSIN1,
CC2D1A, PROX1, ABHD5, SPR, GSDMD, PGM2, RCOR3, NDN, A0A8I3MJC5, AMPD2, FSD1, MYD88, ARL4C, SLC8A3, BICD2, ARHGEF10L, ARHGEF26, RNF169, RAB40B, LOC111098242, LOC100855866, BLMH, DAPK3, SIAH2, STRADA,
KANSL2, FBXO32, EIF2B4, RASA4B, DGKA, LPIN2, STAT6, CMBL, MPP4, A0A8I3PMR6, CASTOR2, N4BP1, SAR1A, MINDY1, PANK2, ZNF34, GSDMC, RGS6, TMCC1, PPP6R3, BAIAP2, MVP, TEC, MKKS, LOC119878088,
SNRPE, SQSTM1, ARFIP2, RRM1, NAF1, HELB, RPP21, FN3KRP, TRAPPC10, HIP1R, CLEC16A, RPS16, PISD, PLSCR1, STAT2, LOC610578, FBXO2, A0A8I3N6A4, RPS27A, A0A8I3ML60, PIP4K2A, SULT6B1, EIF3G, MVB12A, PGPEP1,
AIP, CSNK2A2, BAIAP2L1, NDRG1, KRTAP24-1, GRB7, SYAP1, PITPNA, RRP8, BUB1B, FMN1, AP4B1, HYLS1, SMAD4, DTX1, RASAL1, ZFAT, RNF111, CUL9, APBB3, TRIAP1, VPS53, CFLAR, ARMC7, TSG101,
TNRC6B, USP7, CDKN1A, CLTCL1, TASP1, A0A8I3MYL0, DENND4C, BIRC7, DPYD, PIK3CD, FASN, SHQ1, RPS3, RASGRP2, FES, ATP6V1G3, CDK14, PYM1, FADD, SCYL1, ARID4B, GCA, DDX25, PSMA2, BBS5,
KRAS, SKP2, DNAJC21, RAN, VSNL1, G3BP1, CDK7, PRR7, DMTN, RARS1, SNRPB, AKTIP, ITFG2, DNTT, KNTC1, FCRLB, PCMT1, PSMD3, PIK3R2, MSI2, PUM1, STAT5A

Genes annotated directly: is active in, IBA | located in, IEA (527):
A0A8I3MEA4 A0A8I3MN01 A0A8I3MNH1 A0A8I3MNX6 A0A8I3MVS3 A0A8I3N0Y4 A0A8I3N362 A0A8I3N5H2 A0A8I3NB76 A0A8I3NBQ2 A0A8I3NBQ5 A0A8I3NBV4 A0A8I3NHE7 A0A8I3NJE4 A0A8I3NJR8 A0A8I3NL75 A0A8I3NQC7 A0A8I3NSX3 A0A8I3NVY6 A0A8I3NXE5 A0A8I3NXQ5 A0A8I3NZE4 A0A8I3P2H8 A0A8I3P3Q2 A0A8I3P4M1
A0A8I3P6L0 A0A8I3P8C1 A0A8I3PBG7 A0A8I3PBR0 A0A8I3PH63 A0A8I3PL19 A0A8I3PN41 A0A8I3PQ84 A0A8I3PS87 A0A8I3PXJ2 A0A8I3PZE8 A0A8I3PZK1 A0A8I3PZX9 A0A8I3Q698 A0A8I3Q9G0 A0A8I3QBL2 A0A8I3QPR4 A0A8I3QT53 A0A8I3RTT0 A0A8I3RXP1 A0A8I3RZB1 A0A8I3S0H7 A0A8I3S294 A0A8I3S5X5 A0A8I3S9R2
A0A8I3S9X7 ACMSD ACO1 ACOT12 ACOT7 ADH4 ADH5 ADSL AFAP1 AFAP1L1 AFAP1L2 AFG2B AHCY AHSA1 AK5 AKR7L ALDH1A1 ALDH9A1 ALMS1 ALOX15 ANAPC16 ANKS1A AP5S1 APBB1IP AREL1
ARG1 ARHGAP10 ARHGAP35 ARHGAP5 ARHGDIA ARHGDIB ARHGDIG ARMC6 ARMH3 ASPA ASS1 ATG3 ATIC ATOX1 ATXN10 BAG1 BAG5 BCL10 BCL2L15 BHMT BHMT2 BICD1 BOLA2B BRAF BTBD1
BTBD2 BTBD6 C10orf90 C16orf89 CABLES1 CAD CALB1 CALB2 CARNMT1 CARS1 CASP14 CASP9 CASTOR1 CDK15 CDK19 CEP295 CFTR CGAS CHML CMIP CPTP CRPPA CRYZ CSE1L CSNK2A1
CSTA CSTB CTU2 CYLD DARS1 DCTPP1 DDX27 DDX54 DDX56 DEDD DENND1A DENND1B DNAJA1 DNAJA4 DNAJB1 DNAJB13 DNAJB4 DNAJB5 DNAJC2 DNPEP DPYSL2 DPYSL4 DPYSL5 DUSP10 DUSP3
DUSP6 DVL2 DXO ECSCR EEF1B2 EEF1D EEF2 EFL1 EFTUD2 EIF3A EIF4EBP1 ELP1 ELP5 ERRFI1 ESD ETF1 FBP2 FBXL3 FKBP8 FLCN FMNL1 FMNL2 FMNL3 G3BP2 G6PD
GALE GALK1 GAPDHS GAPVD1 GBA3 GCN1 GET4 GGACT GID8 GIGYF1 GIGYF2 GIMAP4 GIMAP6 GIT1 GLTP GLTPD2 GMPS GOLPH3 GOLPH3L GOT1 GPRASP1 GPRASP2 GPRASP3 GPX1 GRHPR
GSK3A GSK3B GSR GSS GSTP1 HARS1 HDAC10 HDAC6 HELZ HIKESHI HK1 HK2 HK3 HKDC1 HMGCLL1 HSBP1 HSBP1L1 HSP90AA1 HSPA14 HSPA2 HSPA4L HSPH1 IDH1 IFIT2 IFIT3
IFTAP IGBP1 IGF2BP1 IGF2BP3 ILRUN INPP5D INPPL1 IPO11 IPO7 IPO8 IPO9 IRS1 IRS2 IRS4 ITPRID2 JAK1 JAK3 KLHL22 KSR2 LARP1 LARP1B LCMT1 LGALS9 LIPE LOC100683724
LOC100685665 LOC100688969 LOC100856515 LOC102151775 LOC102153214 LOC102154094 LOC106558049 LOC106558132 LOC106560188 LOC119865231 LOC119867218 LOC119868881 LOC119869165 LOC119869187 LOC119874734 LOC119877067 LOC119877479 LOC119878356 LOC119878383 LOC119878700 LOC119878915 LOC476006 LOC477441 LOC477518 LOC481849
LOC488947 LOC489397 LOC606856 LRBA LSG1 LTN1 LTV1 LYPLAL1 MADD MAP1B MAP1S MAP3K2 MARS1 MBIP METTL21A METTL4 MID1IP1 MIEN1 MIF4GD MLLT11 MNDA MTHFD1 MTHFD1L MTR MVD
NBEAL1 NBEAL2 NDOR1 NFKBIA NFS1 NGLY1 NLRC3 NLRC5 NLRP5 NMT1 NMT2 NNMT NOD1 NOD2 NOS2 NQO1 NQO2 NSFL1C NT5C1B NTAQ1 NUBP1 NUBP2 NUDT15 OAS1 OAS2
OAS3 OPLAH OSBP OSBP2 OSBPL10 OSBPL11 OSBPL1A OSBPL3 OSBPL5 OSBPL6 OSBPL9 OSTM1 OXSR1 PABPC4 PACRG PAICS PANK4 PASK PCK1 PDAP1 PDCD4 PDE2A PDXK PDXP PEX1
PEX6 PFKFB1 PFKFB4 PGGHG PGLS PGM5 PHPT1 PIK3AP1 PIN1 PIR PLA2G4A PLA2G4B PLA2G4D PLA2G4E PLA2G4F PLEKHA5 PLEKHA8 PLIN2 PLIN3 PLIN5 PNMT PNP PNPT1 POR PPID
PPP2R1B PPP2R5A PPP2R5C PPP2R5D PPP3CA PPP4R4 PPP6R1 PPP6R2 PRDX1 PRDX2 PRDX3 PRDX4 PRDX6 PRKAR1B PRKAR2A PRKD1 PRKD2 PRKD3 PRKN PRKX PRMT5 PRRC2A PRRC2C PRTFDC1 PSMA4
PSMB10 PSMB2 PSMB3 PSMB5 PSMB6 PSMB7 PSMB8 PSMD13 PSMD9 PSMG2 PTEN PTPN5 PTPN7 PTRH2 PUM2 QARS1 RAB3IP RABIF RABL6 RAD23A RAD23B RAF1 RAP1GDS1 RAPH1 RASEF
RASSF9 RBP1 RDH8 RIC1 RIC8B RIDA RIN1 RIN3 RINL RIOK1 RIOK2 RIOK3 RNF213 RPAP2 RPS18 RRM2 RRM2B SACK1D SACK1G SAV1 SCGN SCP2D1 SEC14L1 SELENOV SETD4
SH3BGRL3 SH3BP1 SH3GL1 SH3RF1 SHPK SKAP1 SND1 SPAG1 SPATS2 SPG21 SPRY1 SPSB2 SPSB4 SRXN1 SSB STARD10 STARD4 STK39 STRIP1 STRIP2 SYNC TBC1D17 TBC1D8B TELO2 TESPA1
THA1 THOP1 THRSP TKFC TOMM34 TP53RK TPP2 TPRKB TRAPPC3 TRIM11 TRIM6 TRIM68 TSC22D1 TXNRD1 TXNRD2 TXNRD3 UACA UBA5 UBE3A UBQLN3 UBQLN4 UBXN2B ULK1 ULK2 ULK3
USP1 USP10 USP12 USP18 USP19 USP25 USP26 USP28 USP30 USP34 USP35 USP36 USP37 USP38 USP40 USP47 USP8 VARS1 VCP VCPKMT VPS28 VPS9D1 WDR4 XYLB YOD1
ZFP36 ZNF622

Genes annotated directly: is active in, IBA (111):
LOC611724 HSP90AB1 TRAPPC3L ITPA MAP3K1 AKR1C3 USP13 AP2M1 A0A8I3S562 LOC119871841 A0A8I3PHH5 DEDD2 STON1 PPEF1 RPS3A RHOC MCTS1 A0A8I3PHH1 TRIM4 LOC100686341 A0A8I3PPL6 RND2 MOV10L1 FABP9 BTF3
A0A8I3MWT2 TACC1 A0A8I3PZH8 RHOD AKR1E2 UBE2M NOS1 CSF2RA PPEF2 SORD RBP7 LOC607011 A0A8I3PEM0 A0A8I3NHK3 A0A8I3MRX4 MAT2A GDI1 PPP2CB A0A8I3PRA2 HSPBAP1 RND1 MEFV A0A8I3SBY6 LOC106559724 LOC119878910
TXNDC8 LOC119868827 CRABP1 A0A8I3NLH1 SETD6 GHR A0A8I3S634 LOC119874618 RBMS2 IREB2 NOS3 ZFP36L2 A0A8I3MSK5 A0A8I3N4J8 TTC9C A0A8I3PLV9 ITPRID1 SPATA13 UBL5 SOD1 LOC606974 LOC487150 A0A8I3MH27 PABPC4L PYGM
HSPA1A AK1 USP50 LOC100686507 A0A8I3SBS7 A0A8I3PQY0 FABP4 PPP2R2D PGD ZWINT PABPC5 SETD3 LOC487015 RNF10 PABPC1L AKR1B1 GDI2 MEIG1 PPM1N ZFP36L1 A0A8I3Q020 A0A8I3PNP8 A0A8I3PGW6 LOC100684236 MAP3K3
TXNDC2 A0A8I3RXJ7 LOC119873859 RIC8A A0A8I3PNH9 PYGL KDM8 A0A8I3Q655 USP5 LOC607844 SH3GL2

Genes annotated directly: is active in, IBA; IEA | located in, IEA (30):
LYPLA2, PGAM1, FPGS, PMM2, PPP2CA, ASNS, LOC100856533, DIXDC1, PGK1, JAK2, GART, FABP1, NT5C1A, CNDP2, GPD1, ACLY, SRM, DVL1, PRKAR1A, ALAD, CDK5RAP1, DPYS, ADA, MPI, DPH3,
HSD17B1, MVK, NAPRT, CA3, MTRR

Genes annotated directly: is active in, IEA (44):
ALDH1L1 C2CD4C CCS CHKA CRYL1 DCAF12 DCXR DHPS DNAAF11 DPH2 DPP9 DRC1 EP300 FBXW8 FCHSD1 GMPPB GYS1 GYS2 HERC5 HMOX1 HNMT IDI1 IKBKG LRRC23 MCRIP2
MGRN1 MSTO1 NLRP1 NLRP6 NUDT9 PPP1R3C PRKAA2 PRPS2 PUS10 QNG1 QPRT RABGGTA SECISBP2 SEPHS2 SST TRNT1 USP6NL XPNPEP1 ZNFX1

Genes annotated directly: is active in, IEA | located in, IEA (25):
- AGL (amylo-alpha-1, 6-glucosidase, 4-alpha-glucanotransferase)
- ALOX5 (arachidonate 5-lipoxygenase)
- APRT (adenine phosphoribosyltransferase)
- DELE1 (DAP3 binding cell death enhancer 1)
- DRC9 (dynein regulatory complex subunit 9)
- FLAD1 (flavin adenine dinucleotide synthetase 1)
- FN3K (fructosamine 3 kinase)
- HMBS (hydroxymethylbilane synthase)
- HMGCS1 (3-hydroxy-3-methylglutaryl-CoA synthase 1)
- KLHDC1 (kelch domain containing 1)
- KYNU (kynureninase)
- LDHC (lactate dehydrogenase C)
- MAP2K6 (mitogen-activated protein kinase kinase 6)
- MTOR (mechanistic target of rapamycin kinase)
- NT5C (5', 3'-nucleotidase, cytosolic)
- PARP1 (poly(ADP-ribose) polymerase 1)
- RPIA (ribose 5-phosphate isomerase A)
- SEPSECS (Sep (O-phosphoserine) tRNA:Sec (selenocysteine) tRNA synthase)
- THTPA (thiamine triphosphatase)
- TPI1 (triosephosphate isomerase 1)
- UBR1 (ubiquitin protein ligase E3 component n-recognin 1)
- UBR4 (ubiquitin protein ligase E3 component n-recognin 4)
- VAT1 (vesicle amine transport 1)
- XDH (xanthine dehydrogenase)
- YARS1 (tyrosyl-tRNA synthetase 1)

Genes annotated directly: located in, IEA; ISS (11):
- STXBP2 (syntaxin binding protein 2)
- MCL1 (MCL1 apoptosis regulator, BCL2 family member)
- SIRT5 (sirtuin 5)
- PRKCD (protein kinase C delta)
- TGM1 (transglutaminase 1)
- MYH9 (myosin heavy chain 9)
- FGF1 (fibroblast growth factor 1)
- CLU (clusterin)
- CTNNB1 (catenin beta 1)
- GLUL (glutamate-ammonia ligase)
- IL1A (interleukin 1 alpha)

Genes annotated directly: is active in, IBA; IEA (8):
ALOX12, FDPS, MAT1A, NADK, PGAM2, RPE, TKT, WNK1

Genes annotated directly: located in, TAS; IEA (4):
SRP68, SRP14, SRP72, SRP9

Genes annotated directly: located in, ISS (9):
ATP6V1G2, BIRC5, CCL3, DAXX, MTPN, PDPN, RAB7A, RAC1, SMN

GO term: cytosol
The part of the cytoplasm that does not contain organelles but which does contain other particulate matter, such as protein complexes.
Identifier: GO:0005829
Parent terms: is a cellular anatomical structure; part of cytoplasm
Child terms with annotated genes: phosphopyruvate hydratase complex (7); chaperonin-containing T-complex (21); hemoglobin complex (8); 6-phosphofructokinase complex (4); ribonucleoside-diphosphate reductase complex (2); guanylate cyclase complex, soluble (4); IkappaB kinase complex (4); cytosolic ribosome (323); cytosolic proteasome complex (1); TSC1-TSC2 complex (3); apoptosome (3); 6-phosphofructo-2-kinase/fructose-2,6-biphosphatase complex (1); canonical inflammasome complex (12); ER membrane insertion complex (12); Las1 complex (1); ripoptosome (4); presynaptic cytosol (11); postsynaptic cytosol (10); mCRD-mediated mRNA stability complex (3); molybdopterin adenylyltransferase complex (1); sulfurtransferase complex (6); GLI-SUFU complex (2)
